Gene set: MFE-319
Species: Homo sapiens
Database: Harmonizome dataset COSMIC Cell Line Gene CNV Profiles
Set type: cell line
Association: gene-cell line associations by copy number variation of gene across cell lines
Measurement: copy number variation by microarray

Low copy number (6):
UBQLN2, UQCRBP1, LRRC37A4P, SPIN3, LRRC37A3, ARL17A
